Transcription factor: ZNF800 (zinc finger protein 800)
Species: Homo sapiens
Database: ChEA3, ARCHS4 co-expression library
Content: the 300 genes whose expression follows the factor's most closely across public RNA-seq samples

Co-expressed genes (300):
KRT8P31, MBNL1, EMB, PNRC1, IKZF1, ITSN2, KMT2C, ATP11B, RORA, ITGA4, BTG1, LNPEP, RIOK3, DOCK2, NR3C1, USP15, B2M, SMCHD1, SMG1P1, ELF1, BIRC6, KLF3, XRN1, CYLD, YWHAE,
PTPRC, SMG1P3, NLGN2, TNFAIP3, VPS13C, CDC42SE2, RNF125, STK4, DAB2IP, MAP3K1, CDC14A, TEAD2, SMG1, NFKBIZ, CHD1, MAP3K2, P2RY8, BTAF1, EPC1, KDM7A, DENND4A, ATM, VPS13B, PTMS, STK17A,
AKAP13, TET2, DOCK10, SNRK, ZBTB11, NT5DC2, PDCD4, AHCY, WHAMM, FAM107B, CYTIP, ZNF358, SECISBP2, WAPL, SEPTIN6, CYTH1, CSRNP1, RASSF5, SPN, DOCK8, JMJD1C, STK17B, TIPARP, OXNAD1, PLEKHF2,
AP2M1, ZNF451, PCGF5, SLFN5, SBDS, ADGRL1, RHOH, SF3B1, NIPBL, USP38, BCLAF1, DBN1, EIF1, PIK3CG, APP, TUBB, CENPC, CREBRF, PPP3CC, BANF1, GPR174, LRRFIP1, CD6, PRMT1, SETX,
PHB1, RASA2, CACNG7, TMEM131L, SP100, PPP1R15B, SMG1P2, RESF1, PPP2R1A, ACAP2, CRLF3, PTPA, CXCR4, CASP8, GVINP1, PRDM2, ZNF394, BACH1, CHD2, ST13P12, TRIM22, MYO1G, PCGF2, RNF19A, DOCK11,
KLF6, ETS1, SARAF, NANOGNBP3, GPCPD1, SEPHS1, P2RY10, RCOR2, TMC8, SALL2, SP3, PTPRF, MCTP2, CECR2, ATN1, SETD2, NFE2L1, UBE2J1, JUNB, MED13L, ACAP1, REL, B4GALT2, YOD1, MEGF8,
ELK4, SEZ6L2, LY75, ARF3, SEMA6A, MARCKSL1, NACC1, MDK, CCDC186, ANKRD44, FYB1, CBX1, PIK3IP1, RCSD1, SSH2, TEX28P1, TEX28P2, OSBPL8, YPEL5, LLGL1, VCPIP1, SDE2, AHR, IFIT5, SMO,
RASGRP1, CALM3, LCP1, ERN1, CD3E, SERPINH1, PEBP1, ARHGAP15, MORC3, SCAF11, ACOT7, TRIM71, GPRIN3, CD28, JPT2, ZAP70, ARAP2, FZD7, RBL2, FNBP4, RNF169, PPTC7, NELFB, CDC42BPB, FOXN2,
LRP3, B4GALNT4, EXOC8, RREB1, N4BP2L2, CRYBG1, AGPAT1, ZBTB24, TSPAN9, FBXL3, ZNF655, CEP85L, SLFN12L, PRKCH, LYST, DYNLL2, ROCK1, TMF1, NIPSNAP1, WIPF1, CD5, PHC1, MCL1, KIF1C, CLSTN1,
SERTAD2, ATXN7, CNOT6L, FKBP10, GNA11, PPP4R3A, HIPK1, FGFR1, MYH10, OBSL1, TEP1, PABPN1, ZC3H12A, NR2F6, HAUS3, BEX3, DNAJB14, THY1, UHMK1, APOL6, KDELR1, SBDSP1, ATAD2B, FHIP2A, BIN2,
AFTPH, PTOV1, EPN1, ZC3H7B, PIK3R2, SFT2D2, VRTN, PHGDH, CARM1, SLC25A23, LIN28A, MLLT1, EIF2AK2, JAK2, USP34, PIK3CA, FBXL19, CD151, CYP2S1, NECTIN2, KMT2E, SIGLEC17P, GPC4, MIER1, SPTY2D1,
SMARCA4, GNB1, MFAP2, DCTN1, ERBIN, MTSS2, FGFR1OP2, IL7R, HERC1, PDE3B, BCL2, GPR176, USP3, TRIM28, SLC12A6, MDM4, HELZ, KDM5A, ZNF641, RNF166, CBX2, MDFIC, DDHD1, CLEC2B, PAG1
